Organism: Homo sapiens
Source: Gene Ontology annotations
Aspect: biological process
Evidence codes: IEA electronic annotation; IMP mutant phenotype; ISS sequence or structural similarity

Genes annotated directly (2):
- CLDN2 (claudin 2): involved in, ISS; IEA
- CES1 (carboxylesterase 1): involved in, IMP PMID:18599737

Further genes annotated to more specific terms (3):
- MIR33A (microRNA 33a)
- TNF (tumor necrosis factor)
- ABCB11 (ATP binding cassette subfamily B member 11)

GO term: regulation of bile acid secretion
Any process that modulates the frequency, rate or extent of the controlled release of bile acid from a cell or a tissue.
Identifier: GO:0120188
Parent terms: is a regulation of organic acid transport; is a regulation of secretion
Regulates: regulates bile acid secretion
Child terms with annotated genes: positive regulation of bile acid secretion (1); negative regulation of bile acid secretion (2)
